Organism: Mus musculus (genes given as human orthologs)
Source: Harmonizome dataset MPO Gene-Phenotype Associations
Set type: phenotype
Association: gene-phenotype associations from phenotyping studies of knockout mice
Measurement: association by various assays depending on phenotype

Genes (3):
SPRY1, FOXC1, BMP4

Gene list: ectopic ureter
an abnormally placed opening of the ureter, either into the urinary bladder or at another site in the lower urinary or genital tract; commonly a result of a duplicated renal collecting system, a duplex kidney with two ureters where usually one ureter terminates at the urinary bladder, while the duplicated ureter being ectopic, ends in the vagina, the urethra or the vulval vestibule (Mammalian Phenotype Ontology, MP_0011486)
Link: http://www.informatics.jax.org/searches/Phat.cgi?id=MP:0011486
